ZNF33A (zinc finger protein 33A)
Homo sapiens, ChEA3 tissue library, cervix

Content: genes co-expressed with the factor in samples of this tissue

Co-expressed genes (300):
CRBN, FGFR1OP2, CLK4, PGGT1B, GTF2H2, NEMF, MOSPD2, CCDC82, PIGF, RPGRIP1L, VPS36, RNFT1, ZNG1A, GK5, RSBN1L, KIAA1586, C17orf75, PIK3C3, ESCO1, MYO9A, ZNG1E, ZNF24, POGLUT1, CCNH, PPWD1,
TMEM170A, RPGR, ANKRD49, DCP2, CMC1, TMEM167A, PIBF1, ANKRD26, ANKRD44, N4BP2L2, RPL7P50, ZNF277, TPK1, DENND1B, XKR9, TGS1, ORMDL1, TRIM13, C9orf72, LSM8, CEPT1, ANKRD10, IFT25, MGAT4A, DMXL2,
USP15, ZMYM6, ZNG1B, ZC3H8, CARD8, ZNF121, STXBP3, MARCHF1, ANKRD36B, ZNF675, MS4A7, EXOSC8, SENP7, CD1C, C8orf44, SCAPER, RPP30, PTPN2, ZNF33B, N4BP2L1, AOAH, RALYL, CENPC, LIPT1, EXPH5,
MTBP, ZNF136, USP33, NLRP3, GTF2H5, SHPRH, ZNF529, GPCPD1, EPB41L3, SPATA31A7, ITSN2, XRN1, UBE2W, ZNF326, LY86, RGS1, CRYZL1, ATAD2B, ATG12, CTD-2061E19.1, CARF, POLK, GCC2, RBMXL1, RNPC3,
SLC25A14, LCA5L, HACD4, TVP23A, CNOT2, RCSD1, GPR183, RPL3P4, EFCAB10, RO60, RPS23P7, PKIB, FCGR2B, RBM25, PIK3R5, CALCRL, TLR8, RFC1, FAM204A, SAMSN1, FCN1, ASGR2, APOF, PTGR2, ZNF713,
NAA16, STAT4, SMC5, PABIR3, TMEM273, SELENOF, GRK3, DNAJC24, ZNF678, ENTPD1, ZNF292, CYP1A2, DERL2, MS4A6A, MED28, BAZ2B, SDHAF4, SLITRK5, FSD1L, SMIM10L1, ATF2, PPIP5K2, CHD1, TET2, EREG,
RP11-448G4.2, ABHD18, SLC4A8, RP1-273G13.1, CD1E, RP11-708L7.7, ZFX, ARID4B, ZNF714, PIGP, RBM41, UTP6, USP16, ZNF417, PRP4K, BDP1, SLC9A4, CTD-2311A18.1, ARL14EP, KLHL28, RPL21P39, ZNG1F, C1orf162, DPH6, HLA-DMB,
RALGAPA1P1, RP11-7D5.2, CD58, ZNF430, PPIG, CEP83, RSRP1, TNFAIP8, ZNF493, CLEC12A, BORCS7, KBTBD3, CYTIP, NAPG, SDS, CD300E, LYZ, CPB1, ZFYVE16, HLA-DPB1, MS4A4A, DNAJC15, MALT1, FAM227A, CHN2,
BET1, VNN1, FGL2, TIAL1, AKAP9, TRAPPC2, NAT1, MPHOSPH8, CBR4, RP11-691N7.6, CCDC150, NTRK3, TMSB4XP4, NSD3, HLA-DRA, RNASE6, PDCL3, TM6SF1, ATRX, LPAR4, C2orf76, IFT88, ANGEL2, CHURC1-FNTB, ZNF484,
WASHC3, SERPINB9, CTSS, MANBA, GAPT, THOC2, P2RX4, CD53, ZNF556, IRAK4, FLVCR1, CLK1, BRWD1, CNEP1R1, CCT6A2P, RP11-470B22.1, CD48, LILRA1, GPR34, PIK3AP1, TMEM71, WASHC4, SENP5, CATIP, CD69,
HAVCR2, ADAM28, RP11-278C7.1, C4orf33, ZNF841, ST18, NPL, ETFRF1, CARD16, AHI1, TPMT, ATP6V1C2, OLR1, IL10, RP1-179N16.3, KRABD5, RPL6P7, VPS29, CCDC191, SDCCAG8, FAM133B, CMTM7, SEPSECS, HOPX, CFP,
SPINK9, TSNAX, OFD1, EAF2, MPHOSPH6, RBM34, PLAC8, CPVL, GLB1L3, ATP2B1, CLEC4E, MITD1, IAH1, FCGR3A, P2RY10, EML4, SELENOK, FANCL, SLC16A10, FGF23, GPBP1, RPS15AP12, NGLY1, VTI1A, TENT4B
